d1-Mouse-Up-All
Homo sapiens, Enrichr library Enrichr Users Contributed Lists 2020

Set type: gene lists contributed by users
Resource: https://maayanlab.cloud/Enrichr

Genes (660):
AADAC, ABCA1, ABCB9, ABCC3, ACOD1, ACTA2, ACTG2, ACVRL1, ADAM12, ADAM8, ADAMTS12, ADAMTS5, ADAMTS9, ADAMTSL5, ADCY3, ADCY7, ADGRE1, ADGRF5, ADGRG6, ADH7, ADORA2B, AEBP1, AHNAK, AHNAK2, ALCAM,
ALDH3B1, ALOX5AP, AMPD3, ANGPTL2, ANGPTL4, ANKRD1, ANO5, ANTXR2, ANXA1, ANXA2, ANXA2P2, ANXA3, ANXA5, AP3M2, ARHGAP25, ARHGAP6, ARHGDIB, ARSB, ARSJ, ASAH2, ASS1, ATP8B4, AXL, AZI2, B2M,
B3GAT2, B3GNT3, BCL3, BCL6, BGN, BLNK, BMP1, BST1, C1QA, C1QB, C1QC, C1QTNF3, C3, C3AR1, C5AR1, CASP1, CASP12, CAV1, CCBE1, CCDC80, CCL18, CCL2, CCL3, CCL3L1, CCL3L3,
CCL4, CCL4L1, CCL4L2, CCL7, CCL8, CCR1, CCRL2, CD14, CD22, CD274, CD300LF, CD34, CD36, CD37, CD38, CD40, CD44, CD52, CD53, CD68, CD69, CD74, CD82, CD84, CD93,
CDH11, CDKN2A, CDKN2B, CDYL2, CEBPD, CEMIP, CFB, CH25H, CHRNA1, CHST15, CHSY3, CLEC2D, CLEC4D, CLEC4E, CLEC5A, CLEC7A, CMKLR1, CMPK2, CMTM3, COL12A1, COL16A1, COL1A1, COL1A2, COL24A1, COL3A1,
COL4A2, COL5A1, COL5A2, COL5A3, COL6A1, COL6A2, COL6A3, COL8A1, CPED1, CPT1A, CRABP1, CREB3L2, CRIPTO, CRIPTO3, CRISPLD2, CRYAB, CSF1, CSF1R, CSF2, CSF2RB, CSF3, CSF3R, CSGALNACT1, CSPG4, CTSC,
CTSO, CTSS, CXCL1, CXCL10, CXCL11, CXCL16, CXCL2, CXCL3, CXCL5, CXCL6, CYBB, CYP1B1, CYP24A1, CYP26B1, CYP7B1, CYTH4, DAB2, DCN, DDIT4L, DDR2, DDX60, DHRS9, DHX58, DIRAS2, DISP2,
DKK2, DNAJA4, DOCK8, DRAM1, DUBR, EBI3, ECM1, EDNRA, EFNB1, EGR1, EHBP1L1, EHD2, ELFN1, ELK3, EMILIN1, EMP1, EMP2, EMP3, EMX2, EMX2OS, EN1, EOMES, EPHA2, ERAP1, EREG,
ESRRB, EVC, F2RL2, FABP4, FAM107B, FAM110C, FAM114A1, FAM149A, FAM174B, FARP2, FAT4, FBLN2, FBLN5, FBN1, FCER1G, FCGR2A, FCGR2B, FCGR2C, FCGRT, FES, FGF18, FGF8, FLI1, FLRT2, FMOD,
FNDC3B, FOS, FOSB, FOXA2, FOXF2, FPR1, FRK, FXYD5, FZD10, GALNT11, GALNT6, GAS7, GBP1, GBP2, GBP3, GBP4, GBP5, GBP7, GLRX, GNG11, GNG13, GPNMB, GPR176, GPR18, GPR84,
GPX3, GPX7, GREM1, GREM2, GSAP, GSDMD, GSN, GYPC, HAL, HAS3, HAVCR2, HBEGF, HCAR2, HCAR3, HCK, HCLS1, HEXA, HGF, HHAT, HK3, HLX, HMGN3, HOXB3, HOXB6, HOXB9,
HOXC6, HOXC8, HOXC9, HOXD8, HOXD9, HSPA1B, HTATIP2, HTR1B, HTRA3, ID3, IER3, IFI27, IFI27L1, IFI27L2, IFI35, IFI44, IFIH1, IFIT1, IFIT1B, IFIT3, IFNGR2, IGFBP6, IGFBP7, IGSF6, IKBKE,
IL11, IL13RA1, IL13RA2, IL18RAP, IL1A, IL1B, IL1R1, IL1RAP, IL1RN, IL2RG, IL33R, IL36R, IL6, IL7R, INHBA, INHBB, INPP5D, IRAK3, IRF7, IRX1, IRX2, ISG15, ISM2, ITGA11, ITGA4,
ITGA7, ITGAM, ITGB2, ITGB3, ITIH5, ITPRIPL2, JUN, JUNB, KCNAB2, KDELR3, KIF26B, KLHL22, LAMA2, LAMA4, LAPTM5, LBH, LBP, LCE1B, LCE1C, LCE1E, LCP1, LCP2, LEFTY1, LEFTY2, LGALS3,
LGALS3BP, LGALS8, LGALS9, LGALS9B, LGALS9C, LINGO2, LMCD1, LMNA, LOX, LOXL1, LOXL4, LRRC25, LRRC32, LRRN2, LTBP2, LUM, LXN, LYNX1, LYNX1-SLURP2, LYPLAL1, MAB21L2, MAF, MAFB, MANSC4, MARCO,
MASP1, MCOLN2, MCTP1, MDFIC, MDGA1, MEGF10, MGST1, MICAL2, MICOS10-NBL1, MLKL, MMP10, MMP12, MMP13, MMP19, MMP3, MMP9, MNDA, MOCOS, MPEG1, MRC1, MS4A4A, MS4A4E, MS4A7, MSR1, MSX1,
MVP, MX1, MX2, MYO1F, MYO1G, MYOF, NBL1, NCF1, NCF1B, NCF1C, NCF2, NCF4, NCKAP1L, NDRG1, NEFL, NFAM1, NFIX, NGF, NID1, NIPAL1, NKX2-2, NKX2-5, NKX6-1, NLRC5, NLRP3,
NMI, NNMT, NOD1, NODAL, NOS2, NPR2, NPY, NRP1, NRP2, NTN1, OAF, OAS2, OAS3, OLR1, OPLAH, ORMDL3, OSM, OSMR, P2RY6, PAPPA, PAPSS2, PARP10, PARP12, PARP14, PCDH7,
PCDH8, PCDH9, PCDHGA6, PCDHGA7, PCDHGB2, PCDHGC5, PCSK5, PDE7B, PDE8A, PDGFD, PDGFRA, PDGFRB, PDGFRL, PEAR1, PEG13, PHKA1, PHLDA1, PI15, PIK3AP1, PIK3CG, PIK3R6, PILRB, PITX2, PKDCC, PLA2G4A,
PLA2G7, PLAU, PLEK, PLPP3, PLXNA4, PMAIP1, PMEPA1, PMP22, PON3, POSTN, PPP4R4, PRDM1, PRELP, PROCR, PRRX1, PSMB8, PTGES, PTGS1, PTGS2, PTPN22, PTPRC, PTPRE, PVT1, PYGL, PYHIN1,
QRFP, RAB29, RAB32, RAC2, RADIL, RARRES2, RASA4, RASA4B, RASSF4, RASSF5, RBM43, RBMS3, REPS2, RGS1, RGS14, RGS16, RHOB, RHOJ, RIPK3, RNASE4, RNF135, RNF213, RNF225, RSAD2, RTP4,
RUNX2, S100A4, S100A6, S1PR1, SAMD9L, SCARA3, SCN1B, SCUBE2, SEMA3A, SEMA6D, SEMA7A, SERPINB2, SERPINE1, SERPINF1, SGCD, SGCE, SGK1, SH3KBP1, SHISA3, SIGLEC1, SIGLEC24P, SIGLECL1, SLC11A1, SLC15A3, SLC2A9,
SLC35D2, SLC41A2, SLC7A2, SLFN5, SLIT2, SLIT3, SLITRK6, SMAD7, SMPDL3A, SNAI2, SOD3, SON, SORCS1, SOX5, SOX7, SOX9, SP100, SP110, SP5, SPHK1, SPI1, SPP1, SPSB1, SRGN, SRP72,
SRPX2, ST3GAL1, STAB1, STAT1, STAT3, STEAP4, SUSD2, SVEP1, SYNDIG1L, SYNE3, SYNPO, TAF1C, TAF9B, TAPBP, TARBP2, TBX15, TBX3, TBXAS1, TFEC, TFPI, TGFB1, THBD, THBS1, THG1L, TIFA,
TIFAB, TIMP1, TJP2, TLR3, TLR4, TLR7, TLR8, TM4SF1, TMEM106A, TMEM132E, TMEM140, TMEM176A, TMEM176B, TMEM63A, TMSB4X, TNC, TNF, TNFAIP3, TNFRSF10A, TNFRSF10B, TNFRSF10C, TNFRSF10D, TNFRSF11B, TNFSF12, TNFSF12-TNFSF13,
TNFSF15, TRAF1, TREM2, TRIM16, TRIM16L, TRIM25, TRIM67, TSLP, TSNAX, TSPAN11, TUBB2A, TWIST2, TYROBP, UBA7, UBE2L6, UBXN6, UCMA, USP18, USP41P, VAV1, VCAM1, VEGFC, VIM, VWF, WDFY4,
WNT3, WNT5A, WNT7B, XAF1, XDH, YEATS2, ZBP1, ZBTB4, ZC3H12A, ZNFX1
